Organism: Homo sapiens
Source: ChEA3 tissue library, circulatory
Content: genes co-expressed with the factor in samples of this tissue

Co-expressed genes (300):
GIT1 PRKD2 STRN4 ZNF512B ESAM EGFL7 COL18A1 ATXN7L3 PATZ1 BAG6 UBQLN4 FBXL19 IP6K1 AC255361.1 MAP3K11 HDAC7 FBLIM1 SIPA1 TRIM47 ZNF282 DGKZ LYL1 TBKBP1 HSF1 GRK2
TRAF7 EPHA2 SLC45A3 PTBP1 DNM2 PLCG1 PTPN23 ZNF205 ACIN1 RNF40 INTS15 TOP3B TSC2 ZNF768 PKN1 CRAMP1 TMEM39B BCAR1 CARD10 DCAF15 MEN1 TCF3 INTS5 ARHGAP23 RASIP1
CNOT3 ERF RNF31 BAHD1 E2F4 DNAAF5 RGL2 DENND4B ZNF598 CPSF1 MOV10 NECTIN2 GATA2 SHISA5 ADAM15 NUP62 PRXL2B XAB2 MED24 RAPGEF1 SMARCA4 GNAI2 TAMALIN FAM43A CCNJL
EML3 PEAR1 ATXN2L HOXA4 LRSAM1 RELA PXN PRR14 DEAF1 ELF4 DOCK6 APH1A DAB2IP PYCR2 SMG5 ARAP3 EPHB2 ZBTB49 TXNRD2 SH2D3C MTA1 PRRC2A FAM171A1 ZC3H3 SPINDOC
ZC3H7B SYMPK PRKAR1B ZCCHC18 GORASP1 GTPBP6 TAOK2 RANBP10 INPP5E NOTCH1 CDH5 ORAI1 SCRIB TBC1D10B GTF2H4 CDH24 LRCH4 SH3GL1 ZNF618 EDC4 CASKIN2 CCDC97 PIAS4 HOXA9 SHKBP1
BBC3 CHTF8 FBRS AC009336.19 PWWP2B HOXA1 AP3D1 ANAPC2 FGD5 NINL CYTH2 HHEX AGAP3 TGFB1 ARVCF SETD1A RNPEPL1 TBC1D13 CDC42BPB ZNF358 CIC MTSS2 ETNK2 CAPN15 SAP130
S100A16 CLCN7 PCGF2 HOXD4 SLC12A9 MDFI HDAC10 GALE KHSRP ZNF316 HMGA1 LIMD2 CARM1 FRAT1 SSBP4 UPF1 THEM6 FBXO10 RAPGEFL1 CIZ1 SIN3B ZNF496 GRAMD1A SOX7 TAF1C
CHERP SEMA6B GET4 PPP6R1 ARHGEF15 MAP1S GRAP GTF2F1 AKAP8L GMPR ROBO4 CRTC2 CRIP2 NKIRAS2 CDC37 NFRKB CCDC85B XRCC1 ECE1 NRROS PKN3 ATN1 NDOR1 KMT2B NBEAL2
UBTD1 FAAP100 CACTIN GLYR1 DMTN ZNF653 JUP MAPK12 COASY ZFYVE19 SHROOM2 MED16 GRIK4 CSK PDGFB ZNF628 CLASRP RAB11FIP3 NPLOC4 SPNS2 SF3A2 MEX3A MAP4K2 OVGP1 RIPOR1
TLE2 VPS37C SART1 PLXND1 CCAR2 PRRC2B ZNF524 INKA1 MVB12B CCM2L FIZ1 TIE1 RPAP1 MFNG IRF2BP1 PGAP6 MARCKSL1 CCDC88C GDF15 ZSCAN16 ZNF142 ADGRG1 ZNF710 MTCH1 HNRNPUL1
GGA3 SMARCD1 ICAM2 SH3TC1 SEC14L1 ZSWIM8 FOXK2 HSPG2 ABCA3 ZCCHC3 MVB12A GTPBP1 TMEM109 RGS19 PITPNA EGLN2 LATS2 VARS2 HOXA7 HOXA6 DHX30 TEPSIN CSNK1D MED15 PARVB
PNPLA6 FHOD1 NAPA DIPK1B UBE2J2 HGFAC RNF44 ULK3 ARL8A ARMC5 ARHGEF1 PRCC EIF4H HOXB7 SGTA PPM1F SMARCB1 CACNG6 MYD88 EEF2 CLDN15 RPL19 FOXO3B ZBTB39 ENG

Transcription factor: REPIN1 (replication initiator 1)
